Organism: Homo sapiens
Source: Harmonizome dataset DisGeNET Gene-Phenotype Associations
Set type: phenotype
Association: gene-phenotype associations curated from genetic association studies
Measurement: genetic association by data aggregation from genome-wide association and other genetic association studies

Genes (53):
- SEC24D (SEC24 homolog D, COPII component)
- MYO9A (myosin IXA)
- CHST14 (carbohydrate sulfotransferase 14)
- VAMP1 (vesicle associated membrane protein 1)
- TMEM70 (transmembrane protein 70)
- EBP (EBP cholestenol delta-isomerase)
- SIN3A (SIN3 transcription regulator family member A)
- CANT1 (calcium activated nucleotidase 1)
- SNAP25 (synaptosome associated protein 25)
- AGRN (agrin)
- TTN (titin)
- DHCR7 (7-dehydrocholesterol reductase)
- OFD1 (OFD1 centriole and centriolar satellite protein)
- FBN2 (fibrillin 2)
- NSMCE2 (NSE2 SUMO ligase component of SMC5/6 complex)
- NIPBL (NIPBL cohesin loading factor)
- KLHL7 (kelch like family member 7)
- KAT6A (lysine acetyltransferase 6A)
- CTNND2 (catenin delta 2)
- PAX1 (paired box 1)
- CEP55 (centrosomal protein 55)
- ARID1B (AT-rich interaction domain 1B)
- RTTN (rotatin)
- OCLN (occludin)
- EIF4A3 (eukaryotic translation initiation factor 4A3)
- CEP120 (centrosomal protein 120)
- NSDHL (NAD(P) dependent 3-beta-hydroxysteroid dehydrogenase NSDHL)
- COL13A1 (collagen type XIII alpha 1 chain)
- SLC25A1 (solute carrier family 25 member 1)
- SLC18A3 (solute carrier family 18 member A3)
- FBXL3 (F-box and leucine rich repeat protein 3)
- SEMA5A (semaphorin 5A)
- TRIP4 (thyroid hormone receptor interactor 4)
- SLC10A7 (solute carrier family 10 member 7)
- SELENON (selenoprotein N)
- NAA10 (N-alpha-acetyltransferase 10, NatA catalytic subunit)
- GLI3 (GLI family zinc finger 3)
- MYH7 (myosin heavy chain 7)
- SLC5A7 (solute carrier family 5 member 7)
- RSPO2 (R-spondin 2)
- ORC6 (origin recognition complex subunit 6)
- SIM1 (SIM bHLH transcription factor 1)
- CHAT (choline O-acetyltransferase)
- CRIPT (CXXC repeat containing interactor of PDZ3 domain)
- C2CD3 (C2 domain containing 3 centriole elongation regulator)
- ARID2 (AT-rich interaction domain 2)
- SF3B4 (splicing factor 3b subunit 4)
- SLC35A3 (solute carrier family 35 member A3)
- PUF60 (poly(U) binding splicing factor 60)
- RPL10 (ribosomal protein L10)
- PIGN (phosphatidylinositol glycan anchor biosynthesis class N)
- SYT2 (synaptotagmin 2)
- GMNN (geminin DNA replication inhibitor)

Gene set: Microretrognathia
A form of developmental hypoplasia of the mandible in which the mandible is mislocalised posteriorly. (Human Phenotype Ontology, HP_0000308)
Link: https://www.disgenet.org/browser/0/1/0/C1839546
